Organism: Homo sapiens
Source: DSigDB
Evidence: PubChem bioassay activity

Targets (4):
- AR (androgen receptor): Ratio Potency (uM) 0.364749 uM; Potency 0.4731 uM; AR Potency (uM) 0.668242 uM
- CYP19A1 (cytochrome P450 family 19 subfamily A member 1): Potency 3.3491 uM
- ESR1 (estrogen receptor 1): ER Potency (uM) 3.90482 uM; Potency 5.9557 uM
- TDP1 (tyrosyl-DNA phosphodiesterase 1): Potency 0.0944 uM; Potency 0.1059 uM

Compound: Brilliant green
